Organism: Homo sapiens
Source: Alliance of Genome Resources disease annotations
Evidence codes: IAGP association of genotype and phenotype; IEA electronic annotation

Associated genes (4):
- CIITA: implicated, IAGP PMID:11466404; IAGP PMID:9099848; IAGP | implicated via orthology, IEA based on Ciita (Mmu)
- RFX5 (regulatory factor X5): implicated, IAGP
- RFXANK (regulatory factor X associated ankyrin containing protein): implicated, IAGP
- RFXAP (regulatory factor X associated protein): implicated, IAGP

Disease: MHC class II deficiency
A severe combined immunodeficiency that is characterized by deficiency of MHC class II molecules that causes lack of immune protection against bacteria, viruses, and fungi and thus causes early death in childhood, and has material basis in autosomal recessive inheritance of mutation in the CIITA, RFX5, RFXANK, and RFXAP genes.
Identifier: DOID:5812
Synonyms: BLS
Parent terms: is a severe combined immunodeficiency
